Organism: Homo sapiens
Source: Gene Ontology annotations
Aspect: biological process
Evidence codes: IDA direct assay; IEA electronic annotation; IMP mutant phenotype; ISS sequence or structural similarity

Genes annotated directly (5):
- ATP1A2 (ATPase Na+/K+ transporting subunit alpha 2): acts upstream of or within, ISS
- ATP2B1 (ATPase plasma membrane Ca2+ transporting 1): involved in, IMP PMID:29104511; ISS; IEA
- OPRM1 (opioid receptor mu 1): involved in, IDA PMID:20525224
- SLC8A1 (solute carrier family 8 member A1): involved in, ISS
- SMAD3 (SMAD family member 3): involved in, IDA (occurs in smooth muscle cell; occurs in pulmonary artery; occurs in endothelial cell; occurs in pulmonary artery) PMID:27038547

Genes annotated directly: involved in, IEA (7):
KCNK3 RYR2 KCNA5 DRD2 CARTPT GOT1 MTNR1B

Further genes annotated to more specific terms (4):
CALCA EPO NOS1 TMBIM6

GO term: negative regulation of cytosolic calcium ion concentration
Any process that decreases the concentration of calcium ions in the cytosol.
Identifier: GO:0051481
Synonyms: cytosolic calcium ion concentration reduction; reduction of calcium ion concentration in cytosol; reduction of cytosolic calcium ion concentration
Parent terms: is a regulation of biological quality
Child terms with annotated genes: negative regulation of calcium ion transport into cytosol (4)
